negative regulation of cellular response to transforming growth factor beta stimulus (GO:1903845)
Rattus norvegicus, miEAA, GO Annotations indirect mature

microRNAs (1):
- rno-miR-27a-5p
